Organism: Mus musculus
Source: miEAA, GO Annotations indirect mature

microRNAs (5):
mmu-miR-146a-5p mmu-miR-1a-3p mmu-miR-23b-3p mmu-miR-9-5p mmu-miR-7b-5p

microRNA set: trochlear nerve development (GO:0021558)
